PITX2 (paired like homeodomain 2)
Homo sapiens, TFLink, small- and large-scale evidence

Targets (12):
LHX6, WNT2, WNT5A, FSHB, PBX1, LEF1, ABCB1, PRL, GNRH1, PLOD1, SLC13A3, FGF16
